Gene list: Nephrogenic Fibrosing Dermopathy
Species: Homo sapiens
Database: Harmonizome dataset CTD Gene-Disease Associations
Description: Nephrogenic systemic fibrosis (NSF) is a rare systemic fibrosing condition observed in renally impaired patients and characterized by a hardening and thickening of the skin with fibrotic plaques or papules, pruritus, joint pain and stiffness, muscle weakness, limitation of range of motion, and yellowed eyes. It is generally associated with administration of gadolinium-based magnetic resonance imaging contrast agents (GBCA) in patients with kidney disease. (Orphanet Rare Disease Ontology, Orphanet_137617)
Link: http://ctdbase.org/detail.go?type=disease&acc=MESH:D054989
Set type: disease
Association: gene-disease associations by manual literature curation
Measurement: association by literature curation

Genes (3):
- CCL8 (C-C motif chemokine ligand 8)
- COL1A1 (collagen type I alpha 1 chain)
- ACTA2 (actin alpha 2, smooth muscle)
